Organism: Homo sapiens
Source: ChEA3 tissue library, skin
Content: genes co-expressed with the factor in samples of this tissue

Co-expressed genes (300):
FAM221A, SSTR2, CA5A, SAG, RPS6KA5, NPFFR1, ZNF506, ZBTB8B, DMAC2L, SPATA6L, ZNF713, ZBTB25, RP11-307A17.2, ZNF431, ABHD18, ZNF891, AC073065.3, ZNF556, ZNF383, RIMS2, ZFP14, TMEM213, UNC13C, RP5-1000K24.2, EFCAB11,
RPLP0P2, CRPPA, CHRNA7, CATSPERG, TOGARAM2, SLC71A3P, GABPB2, XKR4, RP11-15G8.1, NEK5, MORN3, TRIM73, MCF2L2, SLC60A2, ZNF774, ZNF829, MPLKIP, PPP5D1P, ZDHHC15, LRRC74B, FAM227A, OLA1P3, ZNF793, C5AR2, CEP43,
RP11-504P24.3, ACSM2B, TMEM236, LRRC57, C2orf81, RNF125, HCAR1, ZNF554, ZNF26, KIR3DX1, MGAT4C, PLEKHD1, SLC35E3, SLC25A16, FCAR, CFAP92, PTGR2, KIF6, CFAP68, HYCC2, FRRS1L, XPNPEP3, ZNF345, PSMG4, EYS,
SPP2, WDR31, RYR3, C2orf92, RP11-44F14.1, LRIG2, TMC2, PTGES3L, GFI1B, PDE6A, ZNF665, AP4S1, LINC02210, MOBP, PRR19, ADH4, EFCAB6, ZNF716, CLNK, ZBTB8A, TSLIG3C, SCAI, ZNG1F, TPH1, GEMIN6,
GLB1L3, SLFN12L, ZNF382, L3MBTL4, NME7, CYP1A2, NKAP, CCDC30, GPALPP1, SLC35A3, CRX, ART4, RABL2B, DELEC1, OR51E2, CTC-281F24.3, SMIM31, SENP7, LINC02898, SLC19A3, COL28A1, SV2C, LDHAL6CP, RP11-455G16.1, AK7,
KCNV1, ODF2L, ACKR2, YAF2, CTB-134H23.3, LYRM7, CNKSR3, AK9, HACE1, SPINK9, MRPS17P1, ETFBKMT, ZKSCAN3, UVSSA, MANSC1, FAM153B, RP11-111M22.2, KLRK1, CCDC122, ATF7IP2, C4orf36, SLC28A2, IQANK1, KMT2E, ZMAT1,
HTRA4, USHBP1, TPTE2P2, ZNG1E, SCN3B, PDZD7, SCIMP, GTF2IRD2, ZNF726, SMIM8, EXOSC6, PKD1L2, SMIM14, USP8, RP1-274L7.4, LAIR1, TPRXL, RAB2B, ARID4B, TECRL, ATP6AP1L, ZNF99, BCO2, FRA10AC1, NIBAN3,
RP4-701O16.5, BCL2L14, EFHC1, AKAP5, RP11-484L7.1, RASGRP3, RGR, ZNF154, CTD-2521M24.4, TCF23, PIAS2, RP11-749H20.3, CCL28, SIRT5, KMO, EFCAB12, ZNF677, ZNF101, CYP46A1, ZNF766, CSMD3, PGM5P2, KCNJ16, HTN1, EPPIN,
ZC3H12D, SLC9A4, CNOT2, CDH7, CDC20B, FRK, NXNL2, ARHGAP15, PSPN, SPIB, ATP1A4, CTRC, PDE4C, GALR1, HDIP1, OLA1P2, POU5F2, SLC25A30, ABO, SLC47A1, KLB, NUGGC, FFAR4, SLC26A8, CFAP69,
CFAP54, MYLK3, ADAMTSL3, INTU, RBM22P2, ATAD2B, SLC14A2, AGO3, IL12RB1, ASTN2, TRIM58, NWD1, SRRM1, TPH2, MYT1L, PUS7L, GPR137C, TMEM78, ZNG1A, DZANK1, PCDHB11, SLC52A1, HAMP, CEP126, TLCD2,
ZNF527, RIC3, RORB, ZNF844, TTC6, TRAPPC3L, PTCHD1, RP11-286N22.8, EFNA5, AP002962.1, ZNF681, SEH1L, LHFPL5, FAM133B, SCD5, MYB, ZNF785, ARHGEF26, ACBD7, ZC3H6, NEDD4, ZNF599, SULT1B1, SHPRH, KPNA5,
NCMAP, CARD8, FYB2, MEFV, C9orf85, TFDP2, ZNF548, GRAMD4P3, TCAF2, CARF, SEPTIN14, MIPOL1, SHE, CCDC144A, ZNF37A, RPAP2, TMEM212, RP11-169L17.3, RNFT2, RP11-586D19.1, DYNC2LI1, WNT9B, CA13, LIPH, CYSLTR1

Transcription factor: ZC3H8 (zinc finger CCCH-type containing 8)
